Organism: Saccharomyces cerevisiae S288C
Source: Saccharomyces Genome Database phenotype annotations

Genes whose perturbation gives this phenotype (1):
- IRE1 (bifunctional endoribonuclease/protein kinase IRE1): null, classical genetics, 2-fold upregulation of KAR2 mRNA compared to a 4-fold increase in wt cells treated with ER-stress in PMID:36757110

Phenotype: RNA accumulation: decreased (1,4-dithiothreitol)
Parent terms: is a RNA accumulation: decreased
